alacrima, achalasia, and impaired intellectual development syndrome
Homo sapiens, Rat Genome Database disease ontology annotations

A congenital disorder of glycosylation characterized by onset in infancy of alacrima, achalasia, and impaired intellectual development without adrenal insufficiency that has material basis in homozygous or compound heterozygous mutation in the GMPPA gene on chromosome 2q35.

Identifier: DOID:0112321
Synonyms: AAMR; ALACRIMA, ACHALASIA, AND INTELLECTUAL DISABILITY SYNDROME; alacrima, achalasia, and mental retardation syndrome; GMPPA-RELATED CONDITION
Parent terms: is a autosomal recessive disease; is a intellectual disability; is a syndrome; is a congenital disorder of glycosylation; is a Alacrima; is a Familial Esophageal Achalasia; is a Congenital Alacrima
Evidence codes: IAGP association of genotype and phenotype; ISS sequence or structural similarity

Genes annotated directly (1):
- GMPPA (GDP-mannose pyrophosphorylase A): IAGP from OMIM; ISS from MouseDO
